Transcription factor: ASH1L (ASH1 like histone lysine methyltransferase)
Species: Homo sapiens
Database: ChEA3 tissue library, all tissues
Content: genes co-expressed with the factor in samples of this tissue

Co-expressed genes (300):
NCOA2, ANP32D, SNRPGP15, FAM86GP, EEF2KMT, FAHD1, ZNF385A, SNRPGP10, RPS6KB2, NDUFA9P1, RP4-583P15.14, AC091304.1, CTD-2031P19.4, RPL41P5, RP11-713H12.1, ZNF561, NCK2, SLC25A6P3, AC007618.3, DCAF16, RP11-331N16.1, EIF1AXP1, AC011406.2, ANP32A, BNIP3P40,
LASP1NB, BRAP, OR8S1, TNPO1P1, RAC1P5, DCUN1D2, EEF1A1P26, NDUFB9P2, RPS6P16, RP11-212P7.1, RP11-151H2.3, RP11-114M5.1, TRMT10A, ANKS1A, AC005262.4, CTD-2542C24.14, RP11-247I13.3, RPSAP21, PURB, RP3-399J4.2, RPL4P1, GOLGA6L1, SUMO2P1, RMDN1, MPHOSPH6,
RPL23AP38, ZNF430, NPAP1P2, RSL24D1P8, RPL30P4, ARRDC5, GRAMD2A, STAU2, ALOX12P2, CTD-2192J16.17, RIPK1, AKAP8, AC005480.1, RPUSD4, AC002310.17, RPL7P41, TSC22D4, RP11-348H3.2, OCLN, RPL27AP5, IKZF3, IPO5P1, FMR1, SMG1, IZUMO1,
AC090498.1, RPL23AP77, FKBP2, RPL23AP17, TMBIM4, RP3-476K8.4, CTB-50L17.2, KIRREL3, KCTD19, BRAF, HSPA9, KIR2DL3, ZNF407, MACF1, KMT2C, PCNX1, MUM1, RP11-864G5.1, RPL35AP23, CEP350, ZNF286A, LRRC37BP1, RP11-678L1.1, ZC3H11A, EIF2B3,
LA16C-431H6.6, RPL4P3, RP11-380G5.3, KIAA1328, ELMOD3, AHI1, MIDEAS, SLC35F5, RUMY2, RP11-357G3.2, UTRN, DGKB, ANKRD36, TPR, RP11-119H12.1, KMT2A, RPS16P5, BORA, PRR14, KIAA0825, TLNRD1, AP000769.1, TNRC18, C2orf92, PLCXD2,
SMG6, MYCBP2, YY1AP1, FOXD2, BLTP1, NKTR, MDM4, SMYD4, DNAJC25-GNG10, VPS13B, APMAP, AC009474.2, HERC1, MCC, CLIP4, STAM2, HECTD4, SLC5A3, ATG13, CPLANE1, PARVG, RPAP2, BIRC6, TMEM38B, FAM86C2P,
RILPL1, RP11-74C1.2, ATP9B, RPL23AP58, SMG1P1, TIGD1, ASTN2, NOTCH2NLA, CHD2, CD46, KIAA0232, VPS13D, TMEM177, DAGLB, GOLGB1, ACOT11, MAP4K5, AKAP13, ADAMTSL3, CLIP1, SPIDR, FRK, DDHD1, MOCS3, B3GALNT1P1,
BOD1L1, UQCC1, GSTO2, FBXO28, RP11-392P7.1, SYNE2, RPL35P5, TCEANC, BTF3L4, SLC35D1, XRN1, ARHGEF12, BLOC1S6, VPS13C, LIME1, EXOC6, SKAP1, PCM1, TAOK1, TOX3, ARID1B, SMAD4, SFT2D2, TBC1D15, CCDC149,
COX18, PRDM2, MTRFR, ATP8B3, ATM, CFLAR, WNK1, B3GALT2, RP11-364B6.2, CECR7, WDFY3, KLHL27, RP11-44F14.1, B4GALNT2, POLR2J3, RNF169, REV3L, KAT6A, SUMO4, PDE11A, MBD5, ZBTB38, CTC-281F24.3, MIPOL1, ELF2,
AC115617.2, SPOPL, ZNHIT6, FSIP2, TCF7L2, TMEM243, INTU, N4BP2L2, SLC7A6OS, ZBTB20, ZBED6, NHSL1, RALGAPA1, FAM241A, HLA-DPB2, SMG1P3, ERC1, GLI2, SYNE1, RP11-231C14.6, DST, USP34, KDM5A, HELB, PLEKHM1P1,
FRYL, RPL13A, ZNF433, PTGR2, TAF1, NFAT5, ATXN7, FAM228B, MPV17L, CMKLR2, RP3-363L9.1, ERVW-1, EP300, RASEF, REL, NBPF10, MGA, MED13L, SPEN, GOLGA8R, AP002962.1, ZNF808, SH2B3, ZNF37BP, DNHD1,
THAP6, ALMS1, RP11-124L9.2, SULT1A1, PROX2, GRHL1, ZBBX, LPP, CAPN15, CA11, LRRC37A4P, PLCG2, ITGA4, MYH7B, MAP4K3, PIWIL1, TIMM23B, ALKBH8, COQ7, RPL12P16, CREBRF, TTLL5, ATF2, AC063976.7, SZT2
